Regulator (lncRNA or gene): NXF1 (nuclear RNA export factor 1)
Species: Homo sapiens
Database: LncTarD

Positively regulated targets (1):
- VESTAR (VEGFC mRNA stability associated lncRNA): Esophagus squamous cell carcinoma, prognosis(-);cell metastasis(+); PMID 33771898
